# autosomal dominant distal hereditary motor neuronopathy 9

Organism: Homo sapiens
Source: Alliance of Genome Resources disease annotations
Evidence codes: IAGP association of genotype and phenotype

An autosomal domiant distal hereditary motor neuronopathy that is characterized by juvenile onset of slowly progressive distal muscle weakness and atrophy affecting both the lower and upper limbs that has material basis in heterozygous mutation in the WARS gene on 14q32.2.

Associated genes (1):
- WARS1 (tryptophanyl-tRNA synthetase 1): implicated, IAGP

Identifier: DOID:0111212
Synonyms: DHMN9; distal hereditary motor neuronopathy type 9; distal hereditary motor neuronopathy type IX; distal hereditary motor neuropathy type IX; HMN9; HMND9
Parent terms: is a autosomal dominant distal hereditary motor neuronopathy
